# Epilepsy, Temporal Lobe

Organism: Homo sapiens
Source: DisGeNET, all sources
Class: Disease or Syndrome

Score 0.3 or more (23):
- GRM1 (glutamate metabotropic receptor 1)
- NPY (neuropeptide Y)
- GRM5 (glutamate metabotropic receptor 5)
- SLC12A5 (solute carrier family 12 member 5)
- P2RX7 (purinergic receptor P2X 7)
- VDR (vitamin D receptor)
- GRM2 (glutamate metabotropic receptor 2)
- KDR (kinase insert domain receptor)
- NPY2R (neuropeptide Y receptor Y2)
- SLC1A1 (solute carrier family 1 member 1)
- SLC12A2 (solute carrier family 12 member 2)
- TRPV1 (transient receptor potential cation channel subfamily V member 1)
- SLIT2 (slit guidance ligand 2)
- BDKRB1 (bradykinin receptor B1)
- BDKRB2 (bradykinin receptor B2)
- CNR1 (cannabinoid receptor 1)
- GRM3 (glutamate metabotropic receptor 3)
- GRM4 (glutamate metabotropic receptor 4)
- KCNC4 (potassium voltage-gated channel subfamily C member 4)
- MT-CO3 (mitochondrially encoded cytochrome c oxidase III)
- P2RX4 (purinergic receptor P2X 4)
- TEK (TEK receptor tyrosine kinase)
- VEGFA (vascular endothelial growth factor A)

Score 0.1 to 0.3 (40):
MTOR, ABCB1, NTRK2, RGMA, ADK, AGT, GLUL, NOS1, NSF, CXCR4, HCN1, ACTB, ADD1, AK2, AVP, CACNA1A, CDC42, CRH, CRHBP, DBN1, DLG4, FYN, GLUD1, GRIK5, KCNA1,
MAP2, MBP, PTPRZ1, SHH, SLC6A1, VDAC2, CABP1, CYFIP1, DTNBP1, PRICKLE1, APOE, BDNF, GABBR1, IL1B, LGI1

Score below 0.1, mostly text-mined (290):
SLC6A4, SLC1A2, MIR146A, PDYN, PVALB, MIR155, AQP4, STIN2-VNTR, HTR1A, PRNP, RELN, TLR4, TNF, SMUG1, APP, TSPO, GFAP, GRIA2, GRIN1, GRIN2A, HSPA4, SOD1, SST, GPHN, TBC1D9,
CPA6, ADAM10, AIF1, AZGP1, BCL2, CALB1, CASP3, MAPK14, ACE, DCX, DNMT1, DNMT3A, ENO2, F2R, FLT4, GABRB3, GRIA1, GRIN2B, CFH, HTR2A, IL1RN, KCNJ10, MAOA, MMP9, NFE2L2,
OPRM1, MAPK8, S100B, SCN1A, SCN2A, SCN8A, JRK, ZFYVE9, KLK8, CNTNAP2, GAL, TRPV4, CALHM1, MIRLET7B, MIR134, MIR21, MIR23A, ADRA2A, AGTR2, AKT1, BIN1, APOBEC1, AQP9, ATP1A2, HCN2,
CXCR5, BTN1A1, SERPING1, C3, CAST, CASP1, CCK, CDX2, CRK, CRP, CSF2, CTSB, CTSD, CYBB, DAP, DAPK1, DBP, DECR1, DFFB, TIMM8A, DNM1, DNAH8, DPYSL2, DSCAM, EGR1,
EGR2, EIF2S1, EIF4EBP1, EPHA4, EPHX2, ESR1, FEB1, FHL2, FOXO3, FOLR1, GABRA1, GABRA2, GABRA5, GABRB2, GAD1, GAD2, GAPDH, GHRH, GJA1, GLP1R, GRIA3, GRN, GRIK1, GRIK2, NR3C1,
GSK3B, HDAC2, NRG1, HIF1A, HRC, HES1, HSP90AB1, HTC2, ICAM1, IGF1, IL1A, IL2, IL7, CXCR2, IL13, IL17A, IL18, IRS1, KCND2, KCNE1, KCNJ9, KCNQ3, KLK1, KLKB1, KNG1,
LAMC2, LEP, LETM1, SMAD3, MAPT, MDM2, MECP2, MGAT1, MMP3, MPO, MST1, MYD88, NPY1R, OPRL1, PRDX1, SERPINE1, PLAT, PLD1, PLD2, PRKG2, MAPK1, MAPK10, PSEN2, PTGS2, PTPN11,
REN, UPF1, RRBP1, S100A1, SC5D, SCN1B, SCN7A, SCNN1D, CCL3, CCL4, CXCL12, SELP, SELENOW, SH3GL2, SLC6A9, SLC16A1, SMS, SOX2, SPAST, SRF, SSTR2, THOP1, TLR2, TNFRSF1A, TP53,
TXNRD1, VEGFC, AIMP2, GLRA3, MLRL, GATD3, DOC2A, SEMA7A, PDE5A, IRS2, TNFSF10, TNFRSF10A, HAP1, ADIPOQ, GRAP2, CDYL, GABBR2, GNA14, DEPDC5, KEAP1, GAB2, CASP8AP2, TUBB3, FAM3C, CXCL13,
AHSA1, TNFSF13B, PDE10A, ACOT7, NLRP1, MAPK8IP3, VPS13A, SMG6, PADI4, PANX1, RNF19A, POLDIP2, SPAG8, RNU1-1, GLS2, KCNMB4, DROSHA, ZDHHC8, UBQLN1, ATL1, SUCO, PEX5L, RBFOX1, PAG1, RETN,
RTN4, SEMA6A, SRR, MICAL1, WNK3, DUSP26, DHX40, SOX7, TLN2, SNX25, DRC8, SHANK3, WNT3A, KCNH7, SLC46A1, TNFRSF13C, TPH2, RSS, OPN5, NEAT1, NWD1, MIRLET7C, MIR132, MIR139, MIR204,
MIR221, MIR222, MIR34A, MIR331, MIR451A, CCR2, C20orf181, MIR1183, MIR1260A, FTX, MICA, PGR-AS1, GATD3B, LOC110806262, LINC02605

UMLS: C0014556
